STAM-AS1
Homo sapiens, Enrichr library lncHUB lncRNA Co-Expression

Set type: genes whose expression correlates most with the named gene across public RNA-seq samples
Resource: https://amp.pharm.mssm.edu/lnchub/

Genes (100):
- RBM6 (RNA binding motif protein 6)
- CLK2 (CDC like kinase 2)
- DPH7 (diphthamide biosynthesis 7)
- LY6G5B (lymphocyte antigen 6 family member G5B)
- RBM17 (RNA binding motif protein 17)
- MRPS25 (mitochondrial ribosomal protein S25)
- VARS2 (valyl-tRNA synthetase 2, mitochondrial)
- NPIPA3 (nuclear pore complex interacting protein family member A3)
- PABPN1 (poly(A) binding protein nuclear 1)
- INO80E (INO80 complex subunit E)
- GIGYF1 (GRB10 interacting GYF protein 1)
- THAP2 (THAP domain containing 2)
- FAM161A (FAM161 centrosomal protein A)
- PJVK (pejvakin)
- PRR3 (proline rich 3)
- OSGEPL1 (O-sialoglycoprotein endopeptidase like 1)
- NPIPA2 (nuclear pore complex interacting protein family member A2)
- ZBED8 (zinc finger BED-type containing 8)
- CCNL2 (cyclin L2)
- THBS4 (thrombospondin 4)
- INPP5E (inositol polyphosphate-5-phosphatase E)
- PRKRIP1 (PRKR interacting protein 1)
- ZRANB2 (zinc finger RANBP2-type containing 2)
- NPIPA5 (nuclear pore complex interacting protein family member A5)
- RSRP1 (arginine and serine rich protein 1)
- DMTF1 (cyclin D binding myb like transcription factor 1)
- CENATAC (centrosomal AT-AC splicing factor)
- ZNF789 (zinc finger protein 789)
- MSH5-SAPCD1 (MSH5-SAPCD1 readthrough (NMD candidate))
- TIA1 (TIA1 cytotoxic granule associated RNA binding protein)
- NAT9 (N-acetyltransferase 9)
- ING5 (inhibitor of growth family member 5)
- RPAIN (RPA interacting protein)
- UPF3A (UPF3A regulator of nonsense mediated mRNA decay)
- FBXO43 (F-box protein 43)
- ORMDL1 (ORMDL sphingolipid biosynthesis regulator 1)
- ZNF276 (zinc finger protein 276)
- TEPSIN (TEPSIN adaptor related protein complex 4 accessory protein)
- PCED1A (PC-esterase domain containing 1A)
- GNRH1 (gonadotropin releasing hormone 1)
- SH2B1 (SH2B adaptor protein 1)
- SAFB (scaffold attachment factor B)
- ZC3H8 (zinc finger CCCH-type containing 8)
- ZBED11 (zinc finger BED-type containing 11)
- DYNLT2 (dynein light chain Tctex-type 2)
- DBF4B (DBF4B-CDC7 kinase regulatory subunit)
- DUSP28 (dual specificity phosphatase 28)
- ATXN7L2 (ataxin 7 like 2)
- TRIM52 (tripartite motif containing 52)
- PILRB (paired immunoglobin like type 2 receptor beta)
- AGAP4 (ArfGAP with GTPase domain, ankyrin repeat and PH domain 4)
- DDX55 (DEAD-box helicase 55)
- BRD8 (bromodomain containing 8)
- CCDC14 (coiled-coil domain containing 14)
- ZNF337 (zinc finger protein 337)
- KAT2A (lysine acetyltransferase 2A)
- TTC32 (tetratricopeptide repeat domain 32)
- LUC7L3 (LUC7 like 3 pre-mRNA splicing factor)
- STX16 (syntaxin 16)
- ARGLU1 (arginine and glutamate rich 1)
- AAAS (aladin WD repeat nucleoporin)
- CPSF4L (cleavage and polyadenylation specific factor 4 like)
- FAM156B (family with sequence similarity 156 member B)
- EXOSC8 (exosome component 8)
- ACYP1 (acylphosphatase 1)
- NPIPA9 (nuclear pore complex interacting protein family member A9)
- SETD4 (SET domain containing 4)
- MITD1 (microtubule interacting and trafficking domain containing 1)
- AGAP6 (ArfGAP with GTPase domain, ankyrin repeat and PH domain 6)
- PPP1R3E (protein phosphatase 1 regulatory subunit 3E)
- FAM156A (family with sequence similarity 156 member A)
- DDX51 (DEAD-box helicase 51)
- TIGD1 (tigger transposable element derived 1)
- CNBD2 (cyclic nucleotide binding domain containing 2)
- FUS (FUS DNA/RNA binding protein)
- LUC7L (LUC7 like)
- SNRNP70 (small nuclear ribonucleoprotein U1 subunit 70)
- ZNF23 (zinc finger protein 23)
- PIDD1 (p53-induced death domain protein 1)
- SFSWAP (splicing factor SWAP)
- FAM193B (family with sequence similarity 193 member B)
- NPIPA7 (nuclear pore complex interacting protein family member A7)
- METTL3 (methyltransferase 3, N6-adenosine-methyltransferase complex catalytic subunit)
- CENPT (centromere protein T)
- KHDC4 (KH domain containing 4, pre-mRNA splicing factor)
- SRRT (serrate, RNA effector molecule)
- ZNF572 (zinc finger protein 572)
- CDK5RAP3 (CDK5 regulatory subunit associated protein 3)
- ZNF300 (zinc finger protein 300)
- SDR39U1 (short chain dehydrogenase/reductase family 39U member 1)
- UNK (unk zinc finger)
- DDX39B (DExD-box helicase 39B)
- ZNF783 (zinc finger protein 783)
- NPIPA8 (nuclear pore complex interacting protein family member A8)
- FSD2 (fibronectin type III and SPRY domain containing 2)
- CEP95 (centrosomal protein 95)
- TAF1C (TATA-box binding protein associated factor, RNA polymerase I subunit C)
- MSANTD2 (Myb/SANT DNA binding domain containing 2)
- ZNF514 (zinc finger protein 514)
- L3MBTL1 (L3MBTL histone methyl-lysine binding protein 1)
